altered SWI/SNF family mediated chromatin remodeling pathway
Homo sapiens, Rat Genome Database Pathway Ontology annotations

Alterations in the SWI/SNF family mediated pathway of chromatin remodeling are implicated in a number of human cancers that include ovarian, pancreatic and renal, among others. Many mutations are found in Smarca4, one of the two mutually exclusive, ATP-dependent, enzymatic subunits or Arid1a subunit.

Identifier: PW:0001554
Parent terms: is a altered chromatin remodeling pathway; is a SWI/SNF family mediated chromatin remodeling pathway
Evidence codes: TAS traceable author statement

Genes annotated directly (5):
- ARID1B (AT-rich interaction domain 1B): TAS PMID:23355908
- SMARCA4 (SWI/SNF related BAF chromatin remodeling complex subunit ATPase 4): TAS PMID:23355908
- ACTL6A (actin like 6A): TAS PMID:23355908
- ARID1A (AT-rich interaction domain 1A): TAS PMID:23355908
- PBRM1 (polybromo 1): TAS PMID:23355908
